Compound: VERATRIDINE
Species: Homo sapiens
Database: DGIdb

Targets (4):
- SCN1A (sodium voltage-gated channel alpha subunit 1): activator; GuideToPharmacology
- SCN3A (sodium voltage-gated channel alpha subunit 3): activator; GuideToPharmacology
- SCN8A (sodium voltage-gated channel alpha subunit 8): activator; GuideToPharmacology
- SCN9A (sodium voltage-gated channel alpha subunit 9): activator; GuideToPharmacology
